# Acute otitis media

Organism: Homo sapiens
Source: DisGeNET, all sources
Class: Disease or Syndrome

Score 0.1 to 0.3 (5):
- JAK3 (Janus kinase 3)
- CIITA (class II major histocompatibility complex transactivator)
- RFX5 (regulatory factor X5)
- RFXAP (regulatory factor X associated protein)
- RFXANK (regulatory factor X associated ankyrin containing protein)

Score below 0.1, mostly text-mined (19):
IL6, IL10, NT5E, TNF, CD14, CD44, CX3CR1, IFNG, IL1B, MBL2, MPO, SERPINE1, TGFB1, VEGFA, HSPB3, DHRS2, MBL3P, TLR7, MUC5B

UMLS: C0271429
